GO term: microtubule bundle formation
Species: Canis lupus familiaris
Database: Gene Ontology annotations
Description: A process that results in a parallel arrangement of microtubules.
Identifier: GO:0001578
Synonyms: microtubule bundling
Parent terms: is a microtubule cytoskeleton organization
Child terms with annotated genes: axoneme assembly (82)
Aspect: biological process
Evidence codes: IBA biological aspect of ancestor; IEA electronic annotation; ISS sequence or structural similarity

Genes annotated directly (4):
- AAAS (aladin WD repeat nucleoporin): involved in, IBA
- TTLL6 (tubulin tyrosine ligase like 6): involved in, IBA
- LOC479047 (tubulin tyrosine ligase-like family, member 13): involved in, IBA
- CCDC66 (coiled-coil domain containing 66): involved in, IEA; ISS

Genes annotated directly: involved in, IEA (10):
CAPN6, CCSER2, CLIP1, KIF20A, MAP1S, NCKAP5, NUMA1, PLK1, PSRC1, SPAST

Genes annotated directly: involved in, IBA; IEA (9):
TPPP3 GAS2L2 TPPP2 NCKAP5L CDK5RAP2 NAV1 GAS2L1 TRIM46 MTCL1

Further genes annotated to more specific terms (82):
- SPAG17 (sperm associated antigen 17)
- PIERCE1 (piercer of microtubule wall 1)
- DNAH17 (dynein axonemal heavy chain 17)
- ARMC2 (armadillo repeat containing 2)
- ODAD1 (outer dynein arm docking complex subunit 1)
- RSPH9 (radial spoke head component 9)
- CFAP91 (cilia and flagella associated protein 91)
- CCDC63 (coiled-coil domain containing 63)
- DCX (doublecortin)
- RSPH1 (radial spoke head component 1)
- DNAAF11 (dynein axonemal assembly factor 11)
- SPAG16 (sperm associated antigen 16)
- DNAAF4 (dynein axonemal assembly factor 4)
- DNAI3 (dynein axonemal intermediate chain 3)
- LRGUK (leucine rich repeats and guanylate kinase domain containing)
- DRC4 (dynein regulatory complex subunit 4)
- DNAJB13 (DnaJ heat shock protein family (Hsp40) member B13)
- JHY (junctional cadherin complex regulator)
- DAW1 (dynein assembly factor with WD repeats 1)
- RSPH4A (radial spoke head component 4A)
- ODAD3 (outer dynein arm docking complex subunit 3)
- DNAH8 (dynein axonemal heavy chain 8)
- CFAP43 (cilia and flagella associated protein 43)
- DNAAF2 (dynein axonemal assembly factor 2)
- CFAP97D1 (CFAP97 domain containing 1)
- CPLANE2 (ciliogenesis and planar polarity effector complex subunit 2)
- DNAH12 (dynein axonemal heavy chain 12)
- DNAAF1 (dynein axonemal assembly factor 1)
- DRC1 (dynein regulatory complex subunit 1)
- DNAAF5 (dynein axonemal assembly factor 5)
- TTLL5 (tubulin tyrosine ligase like 5)
- CEP131 (centrosomal protein 131)
- TTC12 (tetratricopeptide repeat domain 12)
- CCDC13 (coiled-coil domain containing 13)
- RP1 (RP1 axonemal microtubule associated)
- DNAH2 (dynein axonemal heavy chain 2)
- FOXJ1 (forkhead box J1)
- CCDC40 (coiled-coil domain 40 molecular ruler complex subunit)
- CCDC39 (coiled-coil domain 39 molecular ruler complex subunit)
- DNAI4 (dynein axonemal intermediate chain 4)
- DRC7 (dynein regulatory complex subunit 7)
- DNAAF6 (dynein axonemal assembly factor 6)
- ODAD4 (outer dynein arm docking complex subunit 4)
- BBOF1 (basal body orientation factor 1)
- MEIG1 (meiosis/spermiogenesis associated 1)
- TPGS1 (tubulin polyglutamylase complex subunit 1)
- MNS1 (meiosis specific nuclear structural 1)
- DNAAF3 (dynein axonemal assembly factor 3)
- HYDIN (HYDIN axonemal central pair apparatus protein)
- IFT56 (intraflagellar transport 56)
- LRRC23 (leucine rich repeat containing 23)
- DRC2 (dynein regulatory complex subunit 2)
- SPAG6 (sperm associated antigen 6)
- DNAH3 (dynein axonemal heavy chain 3)
- ZMYND12 (zinc finger MYND-type containing 12)
- A0A8I3RSS6
- HOATZ (HOATZ cilia and flagella associated protein)
- CFAP44 (cilia and flagella associated protein 44)
- CFAP65 (cilia and flagella associated protein 65)
- CFAP47 (cilia and flagella associated protein 47)
- PIERCE2 (piercer of microtubule wall 2)
- STK36 (serine/threonine kinase 36)
- DNAH1 (dynein axonemal heavy chain 1)
- SPACA9 (sperm acrosome associated 9)
- DNAL1 (dynein axonemal light chain 1)
- ZMYND10 (zinc finger MYND-type containing 10)
- TBC1D21 (TBC1 domain family member 21)
- CFAP20 (cilia and flagella associated protein 20)
- DRC9 (dynein regulatory complex subunit 9)
- CFAP157 (cilia and flagella associated protein 157)
- A0A8I3S8X7
- DNAI1 (dynein axonemal intermediate chain 1)
- CCDC146 (coiled-coil domain containing 146)
- DNAH7 (dynein axonemal heavy chain 7)
- CFAP206 (cilia and flagella associated protein 206)
- A0A8I3PRG4
- TTLL8 (tubulin tyrosine ligase like 8)
- DNAAF19 (dynein axonemal assembly factor 19)
- RP1L1 (RP1 like 1)
- TTLL3 (tubulin tyrosine ligase like 3)
- SPEF2 (sperm flagellar 2)
- DNAI2 (dynein axonemal intermediate chain 2)
